lactase activity
Canis lupus familiaris, Gene Ontology annotations

Catalysis of the reaction: lactose + H2O = D-glucose + D-galactose.

Identifier: GO:0000016
Synonyms: lactose galactohydrolase activity
Parent terms: is a hydrolase activity, hydrolyzing O-glycosyl compounds
Aspect: molecular function
Evidence codes: IBA biological aspect of ancestor; IEA electronic annotation

Genes annotated directly (1):
- LCT (lactase): enables, IEA; IBA
